Relations of Homo sapiens LAT2 in MSigDB transcription factor motif sets, through Pathway Commons

LAT2 has its expression controlled by MEF2A.